microRNA set: MTRNR2L4
Species: Homo sapiens
Database: miEAA, miRTarBase mature

microRNAs (12):
- hsa-miR-127-5p
- hsa-miR-6839-5p
- hsa-miR-188-5p
- hsa-miR-378j
- hsa-miR-203b-3p
- hsa-miR-4717-3p
- hsa-miR-3121-3p
- hsa-miR-631
- hsa-miR-4539
- hsa-miR-619-3p
- hsa-miR-6866-3p
- hsa-miR-3661
